Organism: Bos taurus
Source: Gene Ontology annotations
Aspect: molecular function
Evidence codes: IEA electronic annotation

Genes annotated directly (2):
- CDK5RAP1 (CDK5 regulatory subunit associated protein 1): enables, IEA
- CDKAL1 (CDK5 regulatory subunit associated protein 1 like 1): enables, IEA

GO term: methylthiotransferase activity
Catalysis of the addition of a methylthioether group (-SCH3) to a nucleic acid or protein acceptor.
Identifier: GO:0035596
Synonyms: MTTase
Parent terms: is a alkylthioltransferase activity
Child terms with annotated genes: tRNA-2-methylthio-N(6)-dimethylallyladenosine(37) synthase activity (1); tRNA (N(6)-L-threonylcarbamoyladenosine(37)-C(2))-methylthiotransferase activity (1)
